Loeys-Dietz syndrome
Danio rerio, Alliance of Genome Resources disease annotations

A syndrome that is characterized by increased risk of aortic aneurysm and dissection, elongated limbs, hypertelorism, bifid uvula and easy skin bruising due to mutations in TGFB3 that results in connective tissue defects.

Identifier: DOID:0050466
Synonyms: aortic and cerebral aneurysm with arterial tortuosity and skeletal manifestations; Loeys Dietz aortic aneurysm syndrome; Loeys Dietz syndrome, type 1A; Marfanoid disorder with craniosynostosis, type 2
Parent terms: is a autosomal dominant disease; is a Marfan syndrome; is a craniosynostosis; is a aortic aneurysm; is a Dissecting Aneurysm; is a Craniofacial Abnormalities
Child terms with annotated genes: Loeys-Dietz syndrome 6 (1); Loeys-Dietz syndrome 4 (1); Loeys-Dietz syndrome 2 (2); Loeys-Dietz syndrome 1 (2); Loeys-Dietz syndrome 5 (1); Loeys-Dietz syndrome 3 (2)
Evidence codes: IEA electronic annotation

Associated genes (8):
- ormdl3 (ORMDL sphingolipid biosynthesis regulator 3): implicated via orthology, IEA based on ORM2 (Sce)
- tgfb2 (transforming growth factor, beta 2): implicated via orthology, IEA based on Tgfb2 (Mmu)
- ormdl2 (ORMDL sphingolipid biosynthesis regulator 2): implicated via orthology, IEA based on ORM2 (Sce)
- tgfbr1a (transforming growth factor, beta receptor 1 a): implicated via orthology, IEA based on Tgfbr1 (Mmu)
- ormdl1 (ORMDL sphingolipid biosynthesis regulator 1): implicated via orthology, IEA based on ORM2 (Sce)
- tgfbr2b (transforming growth factor beta receptor 2b): implicated via orthology, IEA based on Tgfbr2 (Mmu)
- tgfbr1b (transforming growth factor, beta receptor 1 b): implicated via orthology, IEA based on Tgfbr1 (Mmu)
- tgfbr2a (transforming growth factor beta receptor 2a): implicated via orthology, IEA based on Tgfbr2 (Mmu)

Further genes annotated to more specific terms (4):
- smad2 (SMAD family member 2)
- smad3a (SMAD family member 3a)
- smad3b (SMAD family member 3b)
- tgfb3 (transforming growth factor, beta 3)
